Onychotillomania
Homo sapiens, Human Phenotype Ontology gene annotations

Onychotillomania is characterized by the compulsive or irresistible urge in patients to pick at, pull off, or harmfully bite or chew their nails.

Identifier: HP:0032509
Parent terms: is a Nail-biting; is a Tactile sensory seeking

Genes with this phenotype in their diseases (1):
- RAI1 (retinoic acid induced 1): Smith-Magenis syndrome (ORPHA:819, frequent); Smith-Magenis syndrome (OMIM:182290, 1/2)
